Gene list: MP_INCREASED_FIBROBLAST_CELL_MIGRATION
Species: Mus musculus
Database: MSigDB 2026.2.Mm, Mammalian Phenotype Ontology
Description: greater frequency of or more rapid fibroblast cell migration that is accomplished by extension and retraction of a fibroblast pseudopodium
Exact source: MP:0011709

Members (8):
- Arhgef7 (Rho guanine nucleotide exchange factor)
- Coro7 (coronin 7)
- Dlc1 (deleted in liver cancer 1)
- Pdgfra (platelet derived growth factor receptor, alpha polypeptide)
- Tnf (tumor necrosis factor)
- Usp6nl (USP6 N-terminal like)
- Zfp451 (zinc finger protein 451)
- Zyx (zyxin)
